Organism: Bos taurus
Source: Gene Ontology annotations
Aspect: biological process
Evidence codes: IEA electronic annotation

Genes annotated directly (3):
- GPM6B (glycoprotein M6B): involved in, IEA
- NOS1 (nitric oxide synthase 1): involved in, IEA
- SNCA (synuclein alpha): involved in, IEA

GO term: negative regulation of serotonin uptake
Any process that stops, prevents, or reduces the frequency, rate or extent of the directed movement of serotonin into a cell.
Identifier: GO:0051612
Synonyms: down regulation of serotonin uptake; down-regulation of serotonin uptake; downregulation of serotonin uptake; negative regulation of 5-HT uptake; negative regulation of 5-hydroxytryptamine uptake; negative regulation of 5HT uptake
Parent terms: is a negative regulation of neurotransmitter uptake; is a regulation of serotonin uptake
Regulates: negatively regulates serotonin uptake
